PLB1 (Homo sapiens): relations recorded in curated interaction databases

PLB1 interacts with CCT2 (IntAct/BioGRID) [PMID 28514442]; CCT6B (IntAct/BioGRID) [PMID 28514442, 33961781]; CSGALNACT2 (IntAct/BioGRID) [PMID 28514442, 33961781]; DEFA1 (IntAct/BioGRID) [PMID 28514442]; DEFA1B (IntAct/BioGRID) [PMID 28514442]; FRS3 (IntAct/BioGRID) [PMID 32296183]; GFAP (IntAct) [PMID 32814053]; HLA-A (IntAct) [PMID 32814053]; HSF2BP (IntAct/BioGRID) [PMID 32296183]; IFI30 (IntAct/BioGRID) [PMID 28514442, 33961781]; IGHA2 (IntAct) [PMID 28514442]; JPH3 (IntAct) [PMID 32814053]; KAT5 (IntAct) [PMID 32814053]; KLF11 (IntAct) [PMID 32814053]; LMO3 (IntAct) [PMID 32814053]; LSAMP (IntAct) [PMID 32814053]; MPO (IntAct/BioGRID) [PMID 28514442, 33961781]; NDUFV2 (IntAct) [PMID 32814053]; NLGN3 (IntAct/BioGRID) [PMID 25464930]; PIK3R3 (IntAct/BioGRID) [PMID 25814554]; PPIB (BioGRID) [PMID 28514442, 33961781]; PRKCA (IntAct) [PMID 32814053]; RIN3 (IntAct/BioGRID) [PMID 25814554]; S100A1 (BioGRID) [PMID 12804600]; SETDB1 (IntAct) [PMID 32814053].
PLB1 interacts with TNS2 (IntAct/BioGRID) [PMID 25814554]; TSEN15 (IntAct/BioGRID) [PMID 32296183]; WDR47 (IntAct/BioGRID) [PMID 28514442, 33961781]; YWHAG (IntAct) [PMID 32814053].